Organism: Homo sapiens
Source: miEAA, miRPathDB GO Biological process mature

microRNAs (13):
hsa-miR-378a-3p, hsa-miR-378d, hsa-miR-378e, hsa-miR-422a, hsa-miR-378c, hsa-miR-378f, hsa-miR-494-3p, hsa-miR-378b, hsa-miR-378i, hsa-miR-7159-5p, hsa-miR-378h, hsa-miR-1-3p, hsa-miR-4638-3p

microRNA set: negative regulation of calcium ion-dependent exocytosis
